Organism: Mus musculus
Source: TISSUES (Jensen lab), knowledge channel; confidence from 1 to 5
Aspect: BrendaTissueOBO

Genes annotated directly: confidence 4, UniProtKB-RC (27):
Agbl5, Atf7ip, Bspry, Celf2, Chst15, Cops8, Cpq, Dazap2, Dusp10, Fer1l4, Ferry3, Fuca2, Hdhd2, Ints14, Mib1, Mtdh, Pdcd10, Psma2, Pttg1ip, Qpctl, Rbm47, Sdk1, Selenom, Slc60a1, Upk1a,
Upk1b, Wdr48

Term: urinary bladder
A membranous sac in many vertebrates that serves for the temporary retention of urine and discharges by the urethra.
Identifier: BTO:0001418
Parent terms: is a bladder; part of urinary tract; part of urinary system
